Organism: Homo sapiens
Source: Harmonizome dataset GO Biological Process Annotations 2025
Set type: biological process
Association: gene-biological process associations from curated gene annotations
Measurement: association by literature curation

Genes (16):
- SULT1E1 (sulfotransferase family 1E member 1)
- SULT2B1 (sulfotransferase family 2B member 1)
- SULT1C4 (sulfotransferase family 1C member 4)
- BPNT1 (3'(2'), 5'-bisphosphate nucleotidase 1)
- TPST2 (tyrosylprotein sulfotransferase 2)
- SULT1A3 (sulfotransferase family 1A member 3)
- TPST1 (tyrosylprotein sulfotransferase 1)
- PAPSS1 (3'-phosphoadenosine 5'-phosphosulfate synthase 1)
- SULT2A1 (sulfotransferase family 2A member 1)
- ABHD14B (abhydrolase domain containing 14B)
- SULT1B1 (sulfotransferase family 1B member 1)
- SULT1C3 (sulfotransferase family 1C member 3)
- PAPSS2 (3'-phosphoadenosine 5'-phosphosulfate synthase 2)
- SULT1A2 (sulfotransferase family 1A member 2)
- SULT1A1 (sulfotransferase family 1A member 1)
- ENPP1 (ectonucleotide pyrophosphatase/phosphodiesterase 1)

Gene set: 3'-phosphoadenosine 5'-phosphosulfate metabolic process
The chemical reactions and pathways involving 3'-phosphoadenosine 5'-phosphosulfate, a naturally occurring mixed anhydride. It is an intermediate in the formation of a variety of sulfo compounds in biological systems. (Gene Ontology, GO_0050427)
Link: http://amigo.geneontology.org/amigo/term/GO:0050427
